regulation of protein localization to plasma membrane
Rattus norvegicus, Gene Ontology annotations

Any process that modulates the frequency, rate or extent of protein localization to plasma membrane.

Identifier: GO:1903076
Synonyms: regulation of protein localization in plasma membrane
Parent terms: is a regulation of protein localization to cell periphery; is a regulation of protein localization to membrane
Regulates: regulates protein localization to plasma membrane
Child terms with annotated genes: regulation of Golgi to plasma membrane protein transport (12); negative regulation of protein localization to plasma membrane (35); positive regulation of protein localization to plasma membrane (69); regulation of endosome to plasma membrane protein transport (6)
Aspect: biological process
Evidence codes: IBA biological aspect of ancestor; IDA direct assay; IEA electronic annotation; IGI genetic interaction; IMP mutant phenotype; ISO sequence orthology; ISS sequence or structural similarity

Genes annotated directly (13):
- Ar (androgen receptor): acts upstream of, ISS; ISO
- Camk2a (calcium/calmodulin-dependent protein kinase II alpha): involved in, IGI with ComplexPortal:CPX-1134, Camk2b, Camk2g, Camk2d (occurs in hippocampal neuron; has target start location dendrite membrane; has input UniProtKB:P06213; has target end location neuronal cell body membrane; occurs in hippocampal neuron) PMID:19188609; IBA; IEA
- Camk2b (calcium/calmodulin-dependent protein kinase II beta): involved in, IGI with ComplexPortal:CPX-1134, Camk2a, Camk2g, Camk2d (occurs in hippocampal neuron; has target start location dendrite membrane; has input UniProtKB:P06213; has target end location neuronal cell body membrane; occurs in hippocampal neuron) PMID:19188609; IBA; IEA
- Camk2d (calcium/calmodulin-dependent protein kinase II delta): involved in, IGI with ComplexPortal:CPX-1134, Camk2b, Camk2a, Camk2g (occurs in hippocampal neuron; has target start location dendrite membrane; has input UniProtKB:P06213; has target end location neuronal cell body membrane; occurs in hippocampal neuron) PMID:19188609; IBA; IEA
- Camk2g (calcium/calmodulin-dependent protein kinase II gamma): involved in, IGI with ComplexPortal:CPX-1134, Camk2b, Camk2a, Camk2d (occurs in hippocampal neuron; has target start location dendrite membrane; has input UniProtKB:P06213; has target end location neuronal cell body membrane; occurs in hippocampal neuron) PMID:19188609; IBA; IEA
- Crhbp (corticotropin releasing hormone binding protein): involved in, IDA PMID:27035969
- Csnk2a1 (casein kinase 2 alpha 1): involved in, IGI with ComplexPortal:CPX-1134 (occurs in hippocampal neuron; has target start location dendrite membrane; has input UniProtKB:P06213; has target end location neuronal cell body membrane; occurs in hippocampal neuron) PMID:19188609
- Mmp14 (matrix metallopeptidase 14): involved in, IEA; ISO
- Rack1 (receptor for activated C kinase 1): involved in, IMP PMID:16797713
- Sptbn1 (spectrin, beta, non-erythrocytic 1): involved in, IEA; ISO
- Vti1b (vesicle transport through interaction with t-SNAREs 1B): involved in, IBA
- Zdhhc2 (zDHHC palmitoyltransferase 2): involved in, IEA; ISO
- Zdhhc7 (zDHHC palmitoyltransferase 7): involved in, ISS; ISO

Genes annotated directly: involved in, ISO (10):
- Actb (actin, beta)
- Appl1 (adaptor protein, phosphotyrosine interacting with PH domain and leucine zipper 1)
- Cdk5 (cyclin-dependent kinase 5)
- Cln3 (CLN3 lysosomal/endosomal transmembrane protein, battenin)
- Gbp1 (guanylate binding protein 1)
- Ins2 (insulin 2)
- Ldlrap1 (low density lipoprotein receptor adaptor protein 1)
- Pparg (peroxisome proliferator-activated receptor gamma)
- Sirt6 (sirtuin 6)
- Vps4a (vacuolar protein sorting 4 homolog A)

Genes annotated directly: acts upstream of or within, ISO (5):
- Pik3r2 (phosphoinositide-3-kinase regulatory subunit 2)
- Epm2a (EPM2A glucan phosphatase, laforin)
- Pik3r1 (phosphoinositide-3-kinase regulatory subunit 1)
- Csrp3 (cysteine and glycine rich protein 3)
- Nhlrc1 (NHL repeat containing E3 ubiquitin protein ligase 1)

Further genes annotated to more specific terms (100):
Lypla1, Dpp6, Picalm, Abi3, Itgb1, Rab11a, Acsl3, Lrrc15, Akt1, Anxa13, Pkdcc, Myo5b, Ptpn9, Cib1, Mrap2, Dpp10, Lyplal1, Arhgef16, Vil1, Myo5c, Numb, Stac, Ezr, Ap2m1, Clip3,
Cnst, Aldh7a1, Wnk4, Actr3, Dlg1, Epha3, Cdh1, Atp2b4, Trem2, Rhoq, Pkp1, Mrap, Vamp4, Mest, Dab2, Stac3, Dsg1, Epha2, Kif5b, Bcl2l1, Itga3, Wnk3, Pls1, Ppfia1, Prkaca,
Mir223, Rer1, Sfn, Lgals3, Gripap1, Myo5a, Grip1, Lrp1, Nrxn1, Ppp2r5a, Akap5, Tmem59, Sorbs1, Wnt3a, Grm1, Nkd2, Prkci, Ppp1r9b, Zdhhc5, Rangrf, Arf6, Cltc, Pgrmc1, Cnpy4, Prnp,
Kcnj11, Sqstm1, Stx4, Ngdn, Egfr, Rab11fip2, Wnk1, Gper1, Csk, Tnf, Tmbim1, Agr2, Stx3, Tmed2, Stac2, Pdpk1, Commd1, Ramp3, Rhog, Pid1, Arhgap44, Atp2c1, Tgfb1, Hectd1, Lypd1
